PIGB (Homo sapiens): relations recorded in curated interaction databases

PIGB interacts with APEX1 (BioGRID) [PMID 28986522]; C3orf52 (BioGRID) [PMID 33961781]; CHRNA4 (BioGRID) [PMID 33961781]; CHRNB4 (BioGRID) [PMID 33961781]; CRLF2 (BioGRID) [PMID 33961781]; FUT1 (IntAct/BioGRID) [PMID 28514442, 33961781]; GGT7 (IntAct/BioGRID) [PMID 28514442, 33961781]; KIF20A (BioGRID) [PMID 31586073]; KLRC2 (BioGRID) [PMID 33961781]; KLRK1 (BioGRID) [PMID 33961781]; LRRC52 (BioGRID) [PMID 33961781]; LRRC55 (BioGRID) [PMID 33961781]; MPPE1 (IntAct/BioGRID) [PMID 28514442, 33961781]; POMK (IntAct/BioGRID) [PMID 26186194, 28514442, 33961781]; RPN1 (BioGRID) [PMID 34079125]; SLC3A2 (BioGRID) [PMID 33961781]; TCTN2 (IntAct/BioGRID) [PMID 28514442, 33961781]; TMPRSS12 (IntAct/BioGRID) [PMID 28514442, 33961781]; WTAP (IntAct/BioGRID) [PMID 29507755].